# absent oocytes

Organism: Mus musculus (genes given as human orthologs)
Source: Harmonizome dataset MPO Gene-Phenotype Associations
Set type: phenotype
Association: gene-phenotype associations from phenotyping studies of knockout mice
Measurement: association by various assays depending on phenotype

absence of mature germ cells in the female (Mammalian Phenotype Ontology, MP_0004805)

Genes (19):
- CDK2 (cyclin dependent kinase 2)
- SUN1 (Sad1 and UNC84 domain containing 1)
- PRDM1 (PR/SET domain 1)
- STAG3 (STAG3 cohesin complex component)
- MEIOB (meiosis specific with OB-fold)
- BCL2 (BCL2 apoptosis regulator)
- ATR (ATR checkpoint kinase)
- KIT (KIT proto-oncogene, receptor tyrosine kinase)
- TERB1 (telomere repeat binding bouquet formation protein 1)
- FSHR (follicle stimulating hormone receptor)
- DMC1 (DNA meiotic recombinase 1)
- NOBOX (NOBOX oogenesis homeobox)
- SLX4 (SLX4 structure-specific endonuclease subunit)
- NBN (nibrin)
- STRA8 (stimulated by retinoic acid 8)
- MSH5 (mutS homolog 5)
- REC8 (REC8 meiotic cohesin complex component)
- ATM (ATM serine/threonine kinase)
- SPATA22 (spermatogenesis associated 22)

Link: http://www.informatics.jax.org/searches/Phat.cgi?id=MP:0004805
